negative regulation of transforming growth factor beta production (GO:0071635)
Mus musculus, miEAA, GO Annotations indirect mature

microRNAs (14):
mmu-let-7e-5p, mmu-miR-148a-3p, mmu-miR-140-3p, mmu-miR-1199-5p, mmu-miR-125a-5p, mmu-miR-340-5p, mmu-miR-17-5p, mmu-miR-206-3p, mmu-miR-1a-3p, mmu-miR-34b-5p, mmu-let-7a-5p, mmu-miR-539-5p, mmu-miR-29b-1-5p, mmu-miR-706
